Set: ccl8
Species: Homo sapiens
Database: Harmonizome dataset GeneRIF Biological Term Annotations
Description: chemokine (C-C motif) ligand 8. This antimicrobial gene is one of several chemokine genes clustered on the q-arm of chromosome 17. Chemokines form a superfamily of secreted proteins involved in immunoregulatory and inflammatory processes. The superfamily is divided into four subfamilies based on the arrangement of N-terminal cysteine residues of the mature peptide. This chemokine is a member of the CC subfamily which is characterized by two adjacent cysteine residues. This cytokine displays chemotactic activity for monocytes, lymphocytes, basophils and eosinophils. By recruiting leukocytes to sites of inflammation this cytokine may contribute to tumor-associated leukocyte infiltration and to the antiviral state against HIV infection. [provided by RefSeq, Sep 2014] (NCBI Entrez Gene Database, 6355)
Set type: biological term
Association: gene-biological term associations from literature-supported statements describing functions of genes
Measurement: association by literature curation

Genes (11):
JAK2, CCL2, MIR92A1, STAT3, CXCL1, CCL26, CCL3, CCL8, OSM, CCL5, CXCL10
